# abnormal neuron morphology

Organism: Mus musculus
Source: Mouse Genome Informatics, Mammalian Phenotype annotations of single-gene genotypes
Further genes annotated only to more specific terms: 1481

any structural anomaly of the cells of the nervous system that receive, conduct, and transmit impulses

Genes whose perturbation gives this phenotype (117):
- Dnm1 (dynamin 1): Dnm1<tm1Pdc>/Dnm1<tm1Pdc> PMID:17463283
- Cacna1a (calcium channel, voltage-dependent, P/Q type, alpha 1A subunit): Cacna1a<tm3Hzo>/Cacna1a<tm3Hzo> PMID:18687887; Cacna1a<tm1Hssh>/Cacna1a<tm1Hssh> PMID:10611370
- Spg11 (SPG11, spatacsin vesicle trafficking associated): Spg11<Gt(EUCE0085f05)Hmgu>/Spg11<Gt(EUCE0085f05)Hmgu> PMID:26284655
- Atrn (attractin): Atrn<mg-6J>/Atrn<mg-6J> PMID:11444801
- Il6 (interleukin 6): Il6<tm1Kopf>/Il6<tm1Kopf> PMID:12223557
- Magi2 (membrane associated guanylate kinase, WW and PDZ domain containing 2): Magi2<tm1Yhat>/Magi2<tm1Yhat> PMID:17438139
- Klk6 (kallikrein related-peptidase 6): Klk6<tm1Arte>/Klk6<tm1Arte> PMID:23376368
- Psap (prosaposin): Psap<tm1Suz>/Psap<tm1Suz> PMID:9678511; Psap<tm4.1Ggb>/Psap<tm4.1Ggb> PMID:23446636
- Ndufs4 (NADH:ubiquinone oxidoreductase core subunit S4): Ndufs4<tm1.1Rpa>/Ndufs4<tm1.1Rpa> PMID:20534480
- Cacna2d2 (calcium channel, voltage-dependent, alpha 2/delta subunit 2): Cacna2d2<du>/Cacna2d2<du> PMID:4177347
- Nckipsd (NCK interacting protein with SH3 domain): Nckipsd<tm1Wkso>/Nckipsd<tm1Wkso> PMID:19302483
- Mbp (myelin basic protein): Mbp<shi>/Mbp<shi> PMID:10460234
- Hes5 (hes family bHLH transcription factor 5): Hes5<tm1Fgu>/Hes5<tm1Fgu> PMID:10205173
- Npc1 (NPC intracellular cholesterol transporter 1): Npc1<m1N>/Npc1<m1N> PMID:11138930
- Bdnf (brain derived neurotrophic factor): Bdnf<tm1Jben>/Bdnf<+> PMID:16478623; Bdnf<tm1Jae>/Bdnf<tm1Jae> PMID:9472042
- Mir199a-2 (microRNA 199a-2): Mir199a-2<tm1Kinn>/Mir199a-2<tm1Kinn> PMID:26344767
- App (amyloid beta precursor protein): App<tm1Dbo>/App<tm1Dbo> PMID:10188929
- Aadat (aminoadipate aminotransferase): Aadat<tm1Tag>/Aadat<tm1Tag> PMID:15282294
- Lmx1b (LIM homeobox transcription factor 1 beta): Lmx1b<tm1Rjo>/Lmx1b<tm1Rjo> PMID:15562281
- Cadps (Ca2+-dependent secretion activator): Cadps<tm1Bros>/Cadps<tm1Bros> PMID:18022372
- Lmnb1 (lamin B1): Lmnb1<tm2Sgy>/Lmnb1<tm2Sgy> PMID:23650370; Lmnb1<tm1.2Sgy>/Lmnb1<tm1.2Sgy> PMID:23650370
- Mecp2 (methyl CpG binding protein 2): Mecp2<tm1.1Jae>/Y PMID:11242118
- Gigyf1 (GRB10 interacting GYF protein 1): Gigyf1<em1.1Xio>/Gigyf1<+> PMID:36924980
- fm (foam cell reticulosis): fm/fm
- Wasf1 (WASP family, member 1): Wasf1<tm1Jsco>/Wasf1<tm1Jsco> PMID:17215396; Wasf1<tm2Jsco>/Wasf1<tm2Jsco> PMID:17215396
- Drd1 (dopamine receptor D1): Drd1<tm1.1(IL2RA/Venus)Koba>/Drd1<+> PMID:22356538
- Zbtb20 (zinc finger and BTB domain containing 20): Zbtb20<Tg(PDGFB-APPSwInd)20Lms>/0 PMID:17478722
- Nhlh2 (nescient helix loop helix 2): Nhlh2<tm1Thbr>/Nhlh2<tm1Thbr> PMID:15470499
- L1cam (L1 cell adhesion molecule): L1cam<tm1Mtei>/Y PMID:9354804
- Atp13a2 (ATPase type 13A2): Atp13a2<tm1Pjsch>/Atp13a2<tm1Pjsch> PMID:23393156; Atp13a2<tm1.2Wtd>/Atp13a2<tm1.2Wtd> PMID:25855184
- Ltn1 (listerin E3 ubiquitin protein ligase 1): Ltn1<lister>/Ltn1<lister> PMID:19196968
- Stmn2 (stathmin-like 2): Stmn2<em1Jmi>/Stmn2<em1Jmi> PMID:35767949; Stmn2<em1Jmi>/Stmn2<+> PMID:35767949
- Plxnc1 (plexin C1): Plxnc1<tm1Alk>/Plxnc1<tm1Alk> PMID:17356169
- Adam22 (a disintegrin and metallopeptidase domain 22): Adam22<tm1Sag>/Adam22<tm1Sag> PMID:20220021
- Pitpna (phosphatidylinositol transfer protein, alpha): Pitpna<vb>/Pitpna<vb> PMID:9182797; Pitpna<vb>/Pitpna<vb> PMID:14517553
- Tor1a (torsin family 1, member A (torsin A)): Tor1a<tm4.2Wtd>/Tor1a<tm4.2Wtd> PMID:26370418; Tor1a<tm2Wtd>/Tor1a<tm4.2Wtd> PMID:26370418
- Egln3 (egl-9 family hypoxia-inducible factor 3): Egln3<tm1Pjr>/Egln3<tm1Pjr> PMID:18332118
- Nedd4 (neural precursor cell expressed, developmentally down-regulated 4): Nedd4<tm2Bros>/Nedd4<tm2Bros> PMID:20159449
- Hexb (hexosaminidase B): Hexb<tm1Rlp>/Hexb<tm1Rlp> PMID:7550345
- Prkn (parkin RBR E3 ubiquitin protein ligase): Prkn<tm1Ccs>/Prkn<tm1Ccs> PMID:17412759
- Nhlrc1 (NHL repeat containing 1): Nhlrc1<tm1(KOMP)Vlcg>/Nhlrc1<tm1(KOMP)Vlcg> PMID:21882344
- Lgi3 (leucine-rich repeat LGI family, member 3): Lgi3<tm1.2Mejr>/Lgi3<tm1.2Mejr> PMID:36828548
- Pmp22 (peripheral myelin protein 22): Pmp22<tm1Lnot>/Pmp22<tm1Lnot> PMID:16436605
- Ubap1 (ubiquitin-associated protein 1): Ubap1<em1Yta>/Ubap1<+> PMID:35962060
- Ret (ret proto-oncogene): Ret<tm1.1Ddg>/Ret<tm1.1Ddg> PMID:19755105
- Pycr2 (pyrroline-5-carboxylate reductase family, member 2): Pycr2<tm1.1Brre>/Pycr2<tm1.1Brre> PMID:32330411
- Cd81 (CD81 antigen): Cd81<tm1Lvy>/Cd81<tm1Lvy> PMID:12357429
- Scarb2 (scavenger receptor class B, member 2): Scarb2<tm1Psa>/Scarb2<tm1Psa> PMID:25316793
- Neu1 (neuraminidase 1): Neu1<tm1Adz>/Neu1<tm1Adz> PMID:12023988
- Islr2 (immunoglobulin superfamily containing leucine-rich repeat 2): Islr2<tm1.1Ddg>/Islr2<tm1.1Ddg> PMID:19755105
- Mrgprd (MAS-related GPR, member D): Mrgprd<tm1Mjz>/Mrgprd<tm2.1(Hbegf)Mjz> PMID:19451647
- Idua (iduronidase, alpha-L): Idua<tm1Clk>/Idua<tm1Clk> PMID:9097952
- Rufy3 (RUN and FYVE domain containing 3): Rufy3<tm1.1Migar>/Rufy3<tm1.1Migar> PMID:29089386
- Apaf1 (apoptotic peptidase activating factor 1): Apaf1<Gt(IRESBetageo)XIX18Pgr>/Apaf1<Gt(IRESBetageo)XIX18Pgr> PMID:18256270; Apaf1<fog>/Apaf1<tm1Mak> PMID:18256270; Apaf1<fog>/Apaf1<Gt(IRESBetageo)XIX18Pgr> PMID:18256270; 1 more
- Sort1 (sortilin 1): Sort1<tm1Tew>/Sort1<tm1Tew> PMID:17934455
- Glb1 (galactosidase, beta 1): Glb1<tm1Adz>/Glb1<tm1Adz> PMID:9063740; Glb1<tm1Jmat>/Glb1<tm1Jmat> PMID:11578847
- Hexa (hexosaminidase A): Hexa<tm1Rlp>/Hexa<tm1Rlp> PMID:7937929; Hexa<tm1Grv>/Hexa<tm1Grv> PMID:14972652; Hexa<tm1Cota>/Hexa<tm1Cota> PMID:8747922
- Slc17a5 (solute carrier family 17 (anion/sugar transporter), member 5): Slc17a5<tm1Lex>/Slc17a5<tm1Lex> PMID:20007460
- Arhgap33 (Rho GTPase activating protein 33): Arhgap33<tm1.1Wbm>/Arhgap33<tm1.1Wbm> PMID:22810622
- Arhgef9 (CDC42 guanine nucleotide exchange factor 9): Arhgef9<tm1.1Betz>/Y PMID:17690689
- Basp1 (brain abundant, membrane attached signal protein 1): Basp1<tm1Crni>/Basp1<tm1Crni> PMID:10871284
- Npas4 (neuronal PAS domain protein 4): Npas4<tm1Ooe>/Npas4<tm1Ooe> PMID:19001414
- Camk2a (calcium/calmodulin-dependent protein kinase II alpha): Camk2a<tm1.1Oyam>/Camk2a<tm1.1Oyam> PMID:19515929
- Mpz (myelin protein zero): Mpz<tm1Msch>/Mpz<+> PMID:10632602
- Chrng (cholinergic receptor, nicotinic, gamma polypeptide): Chrng<tm1Vwi>/Chrng<tm1Vwi> PMID:18226545
- Afg3l2 (AFG3-like AAA ATPase 2): Afg3l2<par>/Afg3l2<par> PMID:18337413; Afg3l2<Emv66>/Afg3l2<Emv66> PMID:18337413
- Tyrobp (TYRO protein tyrosine kinase binding protein): Tyrobp<tm1Ttk>/Tyrobp<tm1Ttk> PMID:12569157
- Man2b1 (mannosidase 2, alpha B1): Man2b1<tm1Psa>/Man2b1<tm1Psa> PMID:10400983
- 2310039L15Rik (RIKEN cDNA 2310039L15 gene): 2310039L15Rik<Tg(Prnp-SNCA*A53T)23Mkle>/2310039L15Rik<+> PMID:12084935
- Hapln4 (hyaluronan and proteoglycan link protein 4): Hapln4<tm1Ooh>/Hapln4<tm1Ooh> PMID:22121037
- Arsg (arylsulfatase G): Arsg<tm1Tdi>/Arsg<tm1Tdi> PMID:22689975
- Clcn6 (chloride channel, voltage-sensitive 6): Clcn6<tm1Tjj>/Clcn6<tm1Tjj> PMID:16950870
- Dclk1 (doublecortin-like kinase 1): Dclk1<tm1Caw>/Dclk1<tm1Caw> PMID:16387638
- Als2 (alsin Rho guanine nucleotide exchange factor): Als2<tm1Hay>/Als2<tm1Hay> PMID:16769894
- Apoe (apolipoprotein E): Apoe<tm1Bres>/Apoe<tm1Bres> PMID:7498401
- Clcn7 (chloride channel, voltage-sensitive 7): Clcn7<tm1.1Lex>/Clcn7<tm1.1Lex> PMID:20448277
- Ddhd2 (DDHD domain containing 2): Ddhd2<tm1Crv>/Ddhd2<tm1Crv> PMID:25267624
- Trak1 (trafficking protein, kinesin binding 1): Trak1<hyrt>/Trak1<hyrt> PMID:16380713
- Ecpas (Ecm29 proteasome adaptor and scaffold): Ecpas<em1Plch>/Ecpas<em1Plch> PMID:31910261
- Tuba1a (tubulin, alpha 1A): Tuba1a<Rgsc1736>/Tuba1a<+> PMID:22101068
- Il33 (interleukin 33): Il33<tm1(KOMP)Vlcg>/Il33<tm1(KOMP)Vlcg> PMID:28675392
- Ngfr (nerve growth factor receptor (TNFR superfamily, member 16)): Ngfr<tm1Jae>/Ngfr<tm1Jae> PMID:17934455
- Nefm (neurofilament, medium polypeptide): Nefm<tm1Jpj>/Nefm<tm1Jpj> PMID:10461886
- Ppp1r9b (protein phosphatase 1, regulatory subunit 9B): Ppp1r9b<tm1Jfe>/Ppp1r9b<tm1Jfe> PMID:10922077
- Kcnd2 (potassium voltage-gated channel, Shal-related family, member 2): Kcnd2<tm1Jmn>/Kcnd2<tm1Jmn> PMID:16600858
- Vcp (valosin containing protein): Vcp<tm1Itl>/Vcp<+> PMID:20957154
- Akt3 (Akt serine/threonine kinase 3): Akt3<Nmf350>/Akt3<Nmf350> PMID:21159799
- Naglu (alpha-N-acetylglucosaminidase (Sanfilippo disease IIIB)): Naglu<tm1Efn>/Naglu<tm1Efn> PMID:10588735
- Ids (iduronate 2-sulfatase): Ids<tm1Muen>/Y PMID:12572850
- Pikfyve (phosphoinositide kinase, FYVE type zinc finger containing): Pikfyve<Gt(AT0926)Wtsi>/Pikfyve<Gt(AT0926)Wtsi> PMID:23047693
- Nmnat2 (nicotinamide nucleotide adenylyltransferase 2): Nmnat2<Tn(sb-Tyr)2172.P9KK4BOve>/Nmnat2<Tn(sb-Tyr)2172.P9KK4BOve> PMID:23082226
- Gpr158 (G protein-coupled receptor 158): Gpr158<tm1(KOMP)Vlcg>/Gpr158<tm1(KOMP)Vlcg> PMID:29419376
- Slc9a6 (solute carrier family 9 (sodium/hydrogen exchanger), member 6): Slc9a6<tm1Dgen>/Y PMID:21964919; Slc9a6<tm1Dgen>/Slc9a6<tm1Dgen> PMID:21964919
- Arsa (arylsulfatase A): Arsa<tm1Gie>/Arsa<tm1Gie> PMID:8962139
- Cp (ceruloplasmin): Cp<tm1Samd>/Cp<tm1Samd> PMID:12151537
- Ppargc1a (peroxisome proliferative activated receptor, gamma, coactivator 1 alpha): Ppargc1a<tm1Brsp>/Ppargc1a<tm1Brsp> PMID:15454086
- Rhot1 (ras homolog family member T1): Rhot1<tm1d(EUCOMM)Wtsi>/Rhot1<tm1d(EUCOMM)Wtsi> PMID:27705781
- Tmem45b (transmembrane protein 45b): Tmem45b<em1Tkwa>/Tmem45b<em1Tkwa> PMID:36322717
- Spg21 (SPG21, maspardin): Spg21<tm1Mchan>/Spg21<tm1Mchan> PMID:20661613
- Ctnna2 (catenin alpha 2): Ctnna2<tm1Mta>/Ctnna2<tm1Mta> PMID:12123610
- C1ql1 (complement component 1, q subcomponent-like 1): C1ql1<tm1.1Yuza>/C1ql1<tm1.1Yuza> PMID:25611509
- Frmpd4 (FERM and PDZ domain containing 4): Frmpd4<tm1.1Pfw>/Frmpd4<tm1.1Pfw> PMID:22561452
- Or8a1b (olfactory receptor family 8 subfamily A member 1B): Or8a1b<tm2Mom>/Or8a1b<tm2Mom> PMID:15186782
- Tbc1d7 (TBC1 domain family, member 7): Tbc1d7<em1Hms>/Tbc1d7<em1Hms> PMID:35584673
- En1 (engrailed 1): En1<tm1(Otx2)Wrst>/En1<+> PMID:12764108
- Prokr2 (prokineticin receptor 2): Prokr2<tm1Api>/Prokr2<tm1Api> PMID:16537498
- Nos3 (nitric oxide synthase 3, endothelial cell): Nos3<tm1Plh>/Nos3<tm1Plh> PMID:15305857
- Slc6a15 (solute carrier family 6 (neurotransmitter transporter), member 15): Slc6a15<tm1Uhl>/Slc6a15<tm1Uhl> PMID:17931606
- Syn2 (synapsin II): Syn2<tm1Pggd>/Syn2<tm1Pggd> PMID:9513186
- Rorb (RAR-related orphan receptor beta): Rorb<hstp>/Rorb<hstp> PMID:37300435
- Fgf2 (fibroblast growth factor 2): Fgf2<tm1Doe>/Fgf2<tm1Doe> PMID:11826116
- Nr2f1 (nuclear receptor subfamily 2, group F, member 1): Nr2f1<tm1Mist>/Nr2f1<tm1Mist> PMID:17021036
- Dst (dystonin): Dst<dt-alb>/Dst<dt-alb> PMID:7374955; Dst<Gt(E182H05)Wrst>/Dst<Gt(E182H05)Wrst> PMID:27693510; Dst<dt-23Rbrc>/Dst<dt-23Rbrc> PMID:27693510
- Thoc2 (THO complex 2): Thoc2<em1Gecz>/Y PMID:38331934
- Braf (B-Raf proto-oncogene, serine/threonine kinase): Braf<tm1Zim>/Braf<tm1Zim> PMID:9207797
- Syngap1 (synaptic Ras GTPase activating protein 1 homolog (rat)): Syngap1<tm1Rlh>/Syngap1<tm1Rlh> PMID:12598599
- Htt (huntingtin): Htt<tm2Detl>/Htt<tm2Detl> PMID:17715336

Identifier: MP:0002882
Parent terms: is a abnormal nervous system morphology
Child terms with annotated genes: abnormal Purkinje cell morphology (199); abnormal motor neuron morphology (156); abnormal sensory neuron morphology (492); abnormal adrenergic neuron morphology (1); abnormal cholinergic neuron morphology (11); abnormal enteric neuron morphology (22); chromatolysis (6); abnormal neuron specification (12); neuron degeneration (408); abnormal dopaminergic neuron morphology (45); abnormal GABAergic neuron morphology (27); abnormal glutaminergic neuron morphology (12); abnormal serotonergic neuron morphology (8); abnormal cerebellar granule cell morphology (48); abnormal spinal cord interneuron morphology (29); abnormal brain interneuron morphology (37); neuronal intranuclear inclusions (9); neuron hypertrophy (3); abnormal Cajal-Retzius cell morphology (10); abnormal neurite morphology (450); abnormal medium spiny neuron morphology (8); abnormal neuron number (467); abnormal synapse morphology (318); abnormal neuron differentiation (293); abnormal hippocampus neuron morphology (110); abnormal cerebral cortex pyramidal cell morphology (31); abnormal thalamus neuron morphology (2); abnormal neuroendocrine cell morphology (45); ectopic neuron (51); neuronal cytoplasmic inclusions (9); abnormal neuron mitochondrial morphology (15); abnormal neuron polarity (3)
